Gene list: Cephaloridine
Species: Homo sapiens
Database: Harmonizome dataset CTD Gene-Chemical Interactions
Link: http://ctdbase.org/detail.go?type=chem&acc=D002509
Set type: chemical
Association: gene-chemical associations by manual literature curation
Measurement: association by literature curation

Genes (7):
CAT, MAPK1, MAPK3, RB1, RELA, SLC22A6, SLC22A8
